Organism: Homo sapiens
Source: Enrichr library Rummagene signatures
Set type: gene sets mined from supplementary tables of open-access papers
Resource: https://rummagene.com/

Labelled down (14):
SF1 GATA3 SRY FOXP3 USP7 EN1 ZIC1 CCDC6 TAL1 PITX2 ETS1 ETS2 EGR4 POU1F1

Set: PMC4496176-oncotarget-06-8687-s003.xls-breast Down-Regulated-05130 Pathogenic Escherichia Coli Infection 24
Study: PMC4496176
